Transcription factor: AKNA (AT-hook transcription factor)
Species: Homo sapiens
Database: ChEA3 tissue library, lymphatic
Content: genes co-expressed with the factor in samples of this tissue

Co-expressed genes (300):
NLRC5, CCDC88C, ARHGAP45, DNAH1, ANKMY1, ADCY7, TMC8, DOCK8, KIF21B, INPP5D, ARHGEF1, HCG4P11, PARVG, TMC6, PCSK7, ALOX12, UNKL, MLLT6, FAM53B, PSD4, DNHD1, RNF44, FAM78A, KMT2D, STK10,
RHBDF2, VMAC, SIDT1, CYTH1, RUNX3, SBF1, JADE2, RAB11FIP4, MAU2, ATM, TNK2, DENND4B, PLEKHM1P1, SF1, ARHGAP27, HLA-E, WASH5P, ZBP1, MAP3K14, UNC13D, SRRM2, PRSS53, RASAL3, LINGO3, RAPGEF1,
BTN3A1, ACSS1, GVINP1, TRAPPC10, ZNF646, TUBGCP6, NBEAL2, CARNS1, ZNF655, PRR12, CTB-133G6.1, UBAP1L, NLRP1, TRIM66, GTPBP1, LPIN1, RHD, TRANK1, SFI1, PTK2B, FCHSD1, GPR132, TEP1, HLA-B, SPG11,
TLE3, ZBTB40, ABCC10, FMNL1, KMT2B, SEMA4D, GMIP, SZT2, DGKD, ZNF276, MECP2, TRIM22, DOCK2, DOCK10, AC093162.5, LENG8, EP400, SYTL1, PRRC2B, OSBPL7, NSUN5P1, WIPF1, MAN2B2, RP11-686D22.10, BTN3A3,
CYBC1, MADD, PCNX3, CYTH4, NLGN3, NLRC3, DENND3, JAK3, CORO7, HLA-F, SIDT2, JMJD7-PLA2G4B, PACS1, SETD1B, RP11-553L6.3, EVL, MAST3, KDM2A, WDFY4, IKZF3, CA15P1, CFLAR, SMAP2, LRRC37A4P, DTX2,
TATDN2, SOCS1, CABIN1, ARID1A, DENND1C, RP11-564A8.4, RABL2B, GRK2, LFNG, AGAP2, KDM2B, ATP2A3, TRIM62, SUN2, BAZ2A, PRKD2, MYO9B, SLC22A20P, CIITA, RNF213, CC2D1B, HLA-C, ITPR1, STX16-NPEPL1, NKTR,
PLCB2, SLAMF6, ZNF783, POLM, PPIL2, FP325331.1, SLC38A9, ARID1B, BTBD6P1, MICAL3, RP11-192H23.4, ZNF142, BICRA, S100PBP, LPAR5, DBNL, SIPA1, DENND4A, IL10RA, IKBKB, NUP210, DDX17, FGD2, DIDO1, TOP3B,
DNM2, ANKRD13D, ZFP36L2, ZZEF1, LARGE2, PIP4K2A, CLK3, RASSF5, ZNF740, NPAP1P6, SMG1, TMEM86B, CASP8, PATL2, SPDYE16, C15orf40, ITSN2, PRRT3, SLFN14, KIR3DX1, TBX21, GAK, SPDYE10, CCDC88B, ARHGAP30,
AMER3, PI4KAP2, IRAK4, FMNL3, TRRAP, OGT, LRCH4, MICAL1, HNRNPA1P49, DIP2A, HEMK1, XXBAC-BPG246D15.9, GRK6, KDM4C, RABL2A, APBA3, KANSL1, SYNRG, OGA, SLC35E2B, P2RY8, BICRAL, ZNF707, RBM33, TEKTIP1,
ZNF831, PCNX2, PRAG1, HELB, AC011816.1, FBRS, KHNYN, MS4A4E, ANKRD44, TATDN2P2, SMAD7, CTD-2666L21.2, REXO1, NPAP1P4, ZNF317, AMPD3, PDLIM1P1, ZBTB12BP, PPM1K, CDC42SE1, POLG, BRD1, S1PR4, PARP15, IL16,
GOLGA2P5, BTN2A2, CTC-281F24.3, MAP4K2, SLC4A5, ADAM28, TMEM63A, PNKP, ORAI1, EMB, ETS1, CMTR1, UBA7, POM121C, AP000347.2, PITPNM1, DEF6, PTPRC, ZNF767P, EZH1, ARAP2, GGA2, CD37, C2CD2L, ZNF548,
OTULIN, CBX7, PPAN-P2RY11, RP4-816N1.8, BRD2, TRIM11, PAG1, MORN1, ADAR, STKLD1, PIK3IP1, CELF2, ISG20, POLR2J3, VPS39, UVSSA, SECISBP2, ATP8A1, POM121, KDM5D, TBC1D22A, RASA3, TRAF1, RP11-274B21.3, GRIN3B
